# SEMA4G

Organism: Homo sapiens
Source: miEAA, miRTarBase mature

microRNAs (34):
- hsa-miR-10b-3p
- hsa-miR-18a-3p
- hsa-miR-203b-3p
- hsa-miR-204-5p
- hsa-miR-211-5p
- hsa-miR-3202
- hsa-miR-370-3p
- hsa-miR-3913-3p
- hsa-miR-4279
- hsa-miR-4287
- hsa-miR-4446-5p
- hsa-miR-4476
- hsa-miR-4635
- hsa-miR-4685-3p
- hsa-miR-4755-5p
- hsa-miR-4765
- hsa-miR-4779
- hsa-miR-5006-3p
- hsa-miR-526b-5p
- hsa-miR-629-3p
- hsa-miR-6507-5p
- hsa-miR-670-5p
- hsa-miR-6731-5p
- hsa-miR-6749-3p
- hsa-miR-6752-3p
- hsa-miR-6760-5p
- hsa-miR-6768-5p
- hsa-miR-6771-3p
- hsa-miR-6832-3p
- hsa-miR-6876-5p
- hsa-miR-6893-3p
- hsa-miR-7158-3p
- hsa-miR-7515
- hsa-miR-8085
